Gene list: ccl28
Organism: Homo sapiens
Source: Harmonizome dataset GeneRIF Biological Term Annotations
Set type: biological term
Association: gene-biological term associations from literature-supported statements describing functions of genes
Measurement: association by literature curation
chemokine (C-C motif) ligand 28. This antimicrobial gene belongs to the subfamily of small cytokine CC genes. Cytokines are a family of secreted proteins involved in immunoregulatory and inflammatory processes. The CC cytokines are proteins characterized by two adjacent cysteines. The cytokine encoded by this gene displays chemotactic activity for resting CD4 or CD8 T cells and eosinophils. The product of this gene binds to chemokine receptors CCR3 and CCR10. This chemokine may play a role in the physiology of extracutaneous epithelial tissues, including diverse mucosal organs. Multiple transcript variants encoding two different isoforms have been found for this gene. [provided by RefSeq, Sep 2014] (NCBI Entrez Gene Database, 56477)

Genes (7):
ACKR2, CCL25, CCL27, CCL28, CCR10, IL17A, MADCAM1
